Organism: Homo sapiens
Source: Human Phenotype Ontology gene annotations

Genes with this phenotype in their diseases (9):
- CHRNE (cholinergic receptor nicotinic epsilon subunit): congenital myasthenic syndrome 4B (OMIM:616324, 2/2)
- FKRP (fukutin related protein): Congenital muscular dystrophy with intellectual disability (ORPHA:370968, frequent)
- GMPPB (GDP-mannose pyrophosphorylase B): Congenital muscular dystrophy with intellectual disability (ORPHA:370968, frequent)
- KCNK9 (potassium two pore domain channel subfamily K member 9): Birk-Barel syndrome (ORPHA:166108, frequent)
- LARGE1 (LARGE xylosyl- and glucuronyltransferase 1): Congenital muscular dystrophy with intellectual disability (ORPHA:370968, frequent)
- POMT1 (protein O-mannosyltransferase 1): Congenital muscular dystrophy with intellectual disability (ORPHA:370968, frequent)
- POMT2 (protein O-mannosyltransferase 2): Congenital muscular dystrophy with intellectual disability (ORPHA:370968, frequent); POMT2-related limb-girdle muscular dystrophy R14 (ORPHA:206559, frequent)
- SLC18A3 (solute carrier family 18 member A3): congenital myasthenic syndrome 21 (OMIM:617239, 1/2)
- TOE1 (target of EGR1, exonuclease): Pontocerebellar hypoplasia type 7 (ORPHA:284339, frequent)

Further genes annotated to more specific terms (24):
- ACADM (acyl-CoA dehydrogenase medium chain)
- ACTA1 (actin alpha 1, skeletal muscle)
- ATRX (ATRX chromatin remodeler)
- BRAF (B-Raf proto-oncogene, serine/threonine kinase)
- CASQ1 (calsequestrin 1)
- CDH23 (cadherin related 23)
- CFL2 (cofilin 2)
- FLNC (filamin C)
- HINT1 (histidine triad nucleotide binding protein 1)
- KLHL41 (kelch like family member 41)
- LDB3 (LIM domain binding 3)
- LMOD3 (leiomodin 3)
- MYPN (myopalladin)
- NEB (nebulin)
- NR3C1 (nuclear receptor subfamily 3 group C member 1)
- ORAI1 (ORAI calcium release-activated calcium modulator 1)
- STIM1 (stromal interaction molecule 1)
- SYNE1 (spectrin repeat containing nuclear envelope protein 1)
- TFG (trafficking from ER to golgi regulator)
- TP53 (tumor protein p53)
- TPM2 (tropomyosin 2)
- TPM3 (tropomyosin 3)
- USP48 (ubiquitin specific peptidase 48)
- USP8 (ubiquitin specific peptidase 8)

Phenotype: Fatigable weakness of skeletal muscles
A type of weakness of skeletal muscle that occurs after a muscle group is used and lessens if the muscle group has some rest. That is, there is diminution of strength with repetitive muscle actions.
Identifier: HP:0030197
Parent terms: is a Fatigable weakness
Child terms with annotated genes: Fatigable weakness of distal limb muscles (8); Fatigable weakness of neck muscles (1); Fatiguable weakness of proximal limb muscles (22)
